microRNA set: STAT5B
Species: Homo sapiens
Database: miEAA, NPInter mature

microRNAs (46):
hsa-miR-101-3p hsa-miR-1228-3p hsa-miR-1229-3p hsa-miR-1253 hsa-miR-130a-3p hsa-miR-1321 hsa-miR-1324 hsa-miR-135a-5p hsa-miR-135b-3p hsa-miR-141-3p hsa-miR-145-3p hsa-miR-149-3p hsa-miR-181d-5p hsa-miR-185-3p hsa-miR-1914-3p hsa-miR-200a-3p hsa-miR-205-3p hsa-miR-218-1-3p hsa-miR-221-3p hsa-miR-23a-3p hsa-miR-23b-3p hsa-miR-23c hsa-miR-302f hsa-miR-3128 hsa-miR-3166
hsa-miR-3173-3p hsa-miR-3184-5p hsa-miR-3192-5p hsa-miR-324-3p hsa-miR-335-3p hsa-miR-423-3p hsa-miR-4268 hsa-miR-4306 hsa-miR-4311 hsa-miR-496 hsa-miR-526b-3p hsa-miR-570-3p hsa-miR-589-3p hsa-miR-596 hsa-miR-624-3p hsa-miR-664a-3p hsa-miR-759 hsa-miR-765 hsa-miR-873-5p hsa-miR-922 hsa-miR-93-3p
